Gene set: fosb
Organism: Homo sapiens
Source: Harmonizome dataset GeneRIF Biological Term Annotations
Set type: biological term
Association: gene-biological term associations from literature-supported statements describing functions of genes
Measurement: association by literature curation
FBJ murine osteosarcoma viral oncogene homolog B. The Fos gene family consists of 4 members: FOS, FOSB, FOSL1, and FOSL2. These genes encode leucine zipper proteins that can dimerize with proteins of the JUN family, thereby forming the transcription factor complex AP-1. As such, the FOS proteins have been implicated as regulators of cell proliferation, differentiation, and transformation. Alternatively spliced transcript variants encoding different isoforms have been found for this gene. [provided by RefSeq, Jul 2008] (NCBI Entrez Gene Database, 2354)

Genes (14):
PGF FOS IL11 IGF1 JUN FOSB ID2 BMP2 NOS2 TGFB1 RGS16 PRKACA MTA1 VEGFA
